Disease: interstitial lung disease
Species: Rattus norvegicus
Database: Rat Genome Database disease ontology annotations
Description: A lung disease that is characterized by inflammation and altered lung interstitium compromising pulmonary function and often has symptom shortness of breath, dyspnea, and/or cough.
Identifier: DOID:3082
Synonyms: alveolitis; diffuse parenchymal lung diseases; ILD; interstitial lung diseases; interstitial pneumonia; interstitial pneumonias
Parent terms: is a connective tissue disease; is a lung disease
Child terms with annotated genes: desquamative interstitial pneumonia (1); interstitial lung disease 1 (1); interstitial lung disease 2 (13); autoimmune interstitial lung, joint, and kidney disease (2); pneumoconiosis (108); granulomatosis with polyangiitis (11); pulmonary sarcoidosis (42); Langerhans-cell histiocytosis (1); idiopathic interstitial pneumonia (11); bronchiolitis obliterans (37); pulmonary fibrosis (258); extrinsic allergic alveolitis (34); Pulmonary Surfactant Metabolism Dysfunction 3 (2); Pulmonary Surfactant Metabolism Dysfunction 1 (4); Rajab Interstitial Lung Disease with Brain Calcifications (3); INTERSTITIAL LUNG AND LIVER DISEASE (1); Surfactant Dysfunction (3); Pulmonary Surfactant Metabolism Dysfunction 2 (2); Junctional Epidermolysis Bullosa 7, with Interstitial Lung Disease and Nephrotic Syndrome (1); Pulmonary Surfactant Metabolism Dysfunction 5 (1); radiation-induced lung injury (22); Goodpasture syndrome (53)
Further genes annotated only to more specific terms: 386
Evidence codes: IEP expression pattern; IMP mutant phenotype; ISO sequence orthology

Genes annotated directly (46):
- Fbxw11 (F-box and WD repeat domain containing 11): ISO from ClinVar PMID:25741868
- Cd28 (Cd28 molecule): ISO PMID:20030671
- Il18 (interleukin 18): IEP PMID:20543002; ISO PMID:20601655; ISO PMID:21257923
- Cma1 (chymase 1): ISO PMID:17334631
- Il17rc (interleukin 17 receptor C): ISO PMID:32686186
- Sftpa1 (surfactant protein A1): ISO PMID:11445799; ISO PMID:9216212
- Ctss (cathepsin S): ISO PMID:32515028
- Il1rn (interleukin 1 receptor antagonist): ISO PMID:20404807; ISO PMID:8342915
- Mpo (myeloperoxidase): ISO PMID:17643278
- Ccl5 (C-C motif chemokine ligand 5): ISO PMID:20089076
- Serpine1 (serpin family E member 1): susceptibility, ISO PMID:12765340
- Ccr5 (C-C motif chemokine receptor 5): ISO PMID:18383361
- Hmox1 (heme oxygenase 1): ISO PMID:11727267
- Chit1 (chitinase 1): severity, ISO PMID:31092718
- Ngf (nerve growth factor): ISO PMID:24691584
- Nr3c1 (nuclear receptor subfamily 3, group C, member 1): disease progression, ISO PMID:4028852
- Sod2 (superoxide dismutase 2): ISO from CTD PMID:10673208
- Copa (coat protein complex I subunit alpha): ISO from CTD PMID:25894502
- Mybpc3 (myosin binding protein C3): ISO from ClinVar PMID:11499718
- Muc1 (mucin 1, cell surface associated): ISO PMID:15088311; ISO PMID:19286849 | severity, ISO PMID:15654008
- Sftpd (surfactant protein D): ISO PMID:19286849; ISO PMID:9216212
- Ccl17 (C-C motif chemokine ligand 17): ISO PMID:18276722
- Tgfb1 (transforming growth factor, beta 1): ISO PMID:18846962
- Mmp9 (matrix metallopeptidase 9): ISO PMID:17643278; ISO PMID:20185904
- Ap3b1 (adaptor related protein complex 3 subunit beta 1): ISO PMID:22009278
- Hgf (hepatocyte growth factor): severity, ISO PMID:21520010
- Il2 (interleukin 2): ISO PMID:21257923
- Il17rb (interleukin 17 receptor B): ISO PMID:32686186
- Il4r (interleukin 4 receptor): ISO PMID:15161635
- Cxcl9 (C-X-C motif chemokine ligand 9): ISO PMID:19565490; ISO PMID:19816001
- Tlr9 (toll-like receptor 9): ISO PMID:18633634
- Sftpb (surfactant protein B): ISO PMID:11445799; ISO PMID:18263595
- Inpp5e (inositol polyphosphate-5-phosphatase E): ISO from ClinVar PMID:15786477
- Cxcl10 (C-X-C motif chemokine ligand 10): ISO PMID:19565490; ISO PMID:19816001
- Sftpc (surfactant protein C): ISO PMID:11445799; ISO PMID:12519727; ISO PMID:15756222; 1 more | susceptibility, ISO PMID:16423270
- Nos2 (nitric oxide synthase 2): ISO PMID:11789718
- Bdnf (brain-derived neurotrophic factor): ISO PMID:24691584
- Ccl2 (C-C motif chemokine ligand 2): ISO PMID:19615053; ISO PMID:20056091; ISO PMID:20404807 | treatment, IMP PMID:1387671
- Fgf10 (fibroblast growth factor 10): ISO from ClinVar PMID:25741868
- Eng (endoglin): ISO from ClinVar PMID:25741868
- Kit (KIT proto-oncogene receptor tyrosine kinase): ISO PMID:15887294
- Il1a (interleukin 1 alpha): IMP PMID:1826836 | susceptibility, ISO PMID:12528118
- Ccr2 (C-C motif chemokine receptor 2): severity, ISO PMID:16095529
- Farsb (phenylalanyl-tRNA synthetase subunit beta): ISO from ClinVar
- Idua (alpha-L-iduronidase): ISO from ClinVar PMID:25741868
- Abca3 (ATP binding cassette subfamily A member 3): ISO PMID:15976379
